Compound: PD182903
Species: Homo sapiens
Database: Probes & Drugs

Targets (16):
- GABRG3 (gamma-aminobutyric acid type A receptor subunit gamma3): biochemical pActivity 5.58
- GABRA5 (gamma-aminobutyric acid type A receptor subunit alpha5): biochemical pActivity 5.58
- GABRA2 (gamma-aminobutyric acid type A receptor subunit alpha2): biochemical pActivity 5.58
- GABRA4 (gamma-aminobutyric acid type A receptor subunit alpha4): biochemical pActivity 5.58
- GABRQ (gamma-aminobutyric acid type A receptor subunit theta): biochemical pActivity 5.58
- GABRB3 (gamma-aminobutyric acid type A receptor subunit beta3): biochemical pActivity 5.58
- GABRB1 (gamma-aminobutyric acid type A receptor subunit beta1): biochemical pActivity 5.58
- GABRA3 (gamma-aminobutyric acid type A receptor subunit alpha3): biochemical pActivity 5.58
- GABRG1 (gamma-aminobutyric acid type A receptor subunit gamma1): biochemical pActivity 5.58
- GABRG2 (gamma-aminobutyric acid type A receptor subunit gamma2): biochemical pActivity 5.58
- GABRP (gamma-aminobutyric acid type A receptor subunit pi): biochemical pActivity 5.58
- GABRA6 (gamma-aminobutyric acid type A receptor subunit alpha6): biochemical pActivity 5.58
- GABRA1 (gamma-aminobutyric acid type A receptor subunit alpha1): biochemical pActivity 5.58
- GABRD (gamma-aminobutyric acid type A receptor subunit delta): biochemical pActivity 5.58
- GABRE (gamma-aminobutyric acid type A receptor subunit epsilon): biochemical pActivity 5.58
- GABRB2 (gamma-aminobutyric acid type A receptor subunit beta2): biochemical pActivity 5.58
